# SLR23

Organism: Homo sapiens
Source: Harmonizome dataset Achilles Cell Line Gene Essentiality Profiles
Set type: cell line
Association: gene-cell line associations by sensitivity of cell line to gene knockdown
Measurement: relative cell proliferation

cell line derived from kidney (Cancer Cell Line Encyclopedia)

Increased fitness (237):
MYBPH, HLA-DRB3, UBQLN4, RNMT, ADAR, ACSM1, ZNF500, ADSS2, COL4A2, BPTF, IL4, HOXB8, U2AF1L4, FOXD3, PTPRM, GLE1, STRN3, NPTX2, KAT2A, ZNF227, CCNB1, JDP2, CLCA4, NAE1, MINK1,
KIR3DX1, DNAJC7, CSGALNACT1, AIRE, HSPA8, HLA-DRB4, PTPRF, PRDM16, ATF2, HLA-DRB1, PEX11B, CAND1, MET, PPID, B4GALNT4, KCNB2, LTB4R, BIRC5, CLIP1, CDK13, NME3, CD3G, CXCL6, RRAGB, NUMA1,
TRRAP, DDAH1, RSPH1, ZNF775, ERP44, SIRT7, TNPO2, EGLN1, FBXO24, KCTD10, ST6GALNAC6, TP53RK, FOXM1, PHLPP2, CRYBB1, ZNF613, PDILT, ALDH1B1, KLF5, SERHL, BAZ2B, MFAP1, TMPRSS13, CEACAM6, PRRG4,
PEBP4, UVRAG, GALNT3, ROCK2, TP53BP1, FBXL5, SP5, BACH1, GDF10, TUBB4A, SYT13, ALDH9A1, RABGGTA, RYBP, EPX, GRAP2, UBR1, ATP6V0A1, SLC25A23, GPAT4, CIB4, SREBF1, SQOR, RAP2C, POU1F1,
PPP6C, MYH9, ZP3, INPP5D, GJA3, NR1I2, CYP3A4, USP34, UBA3, ASH2L, KLK12, IGLL1, TPSD1, ABCC8, HLA-DRB6, EPRS1, ABR, TMLHE, CYP21A2, FAS, NDUFA2, HIF1A, TDRD9, MAP3K7, SKAP1,
RB1, DDX60, DTX1, CPNE3, MFSD11, HDAC7, KRTAP23-1, HOXA4, PTP4A2, KAT2B, BRD8, SLC30A9, DDIT4, C1QBP, TRIM26, HS6ST2, HCK, PHKB, TRIM50, SETBP1, RAPH1, BCL7A, IK, SOX14, IRF2BP1,
POMGNT1, IFNA8, THOC7, NAA38, TADA3, IKBKB, TRAIP, CUL9, EDF1, NDST3, RBBP7, KIF16B, TAF11, KISS1R, HCN3, ARPC1B, ABCC11, TENT4A, HBE1, SORD, SLC10A3, MMP13, MYO18A, PTGER3, TEAD3,
LBR, TFCP2L1, NLRP3, RASGRP3, CARD9, ZNF484, SSTR1, USP21, NODAL, TMOD4, ADIPOR2, OTUD7A, ARG1, FGF3, HSDL1, DUXA, DMAP1, ARHGAP35, ARIH1, FOXK1, DIMT1, COX6B2, SLC35A4, SH3TC1, CLDN18,
DHX38, CLNK, NEDD4, TLE5, GGPS1, USP10, ARRB1, PAQR3, DNM2, PRPF8, MOCS3, HNRNPH3, PLPPR2, YEATS4, SEC23A, PTPA, NPC2, HOMER2, GALNTL5, SLC5A11, POLR2D, ATP1A3, FBXW4P1, ETNK1, ABL1,
NHLH2, EAF2, ITGB1, RNASE4, KRT12, EIF4A3, KIF5B, SIX6, MAFK, TCEA3, PBX2, SLC6A4

Decreased fitness (217):
POLE2, GPR119, DGKG, SLC18A2, SERTAD3, ITGAL, RNF217, EFHB, MEF2C, CCL21, PHACTR4, ZNF714, OR5M1, OXCT2, RAB1B, MARCO, TIMM8A, CLCN1, TXNRD1, HSPA1B, SLC9A2, ZZEF1, GDPD5, TRIM13, PLCB2,
SGPP1, OSR1, ATP6V0E1, ECD, ZNF773, RIMS3, NUMB, MARK3, PI4KB, MYO3B, H2BW2, PARP16, EN2, ENPP2, EID2, CDH5, HLX, HTT, HABP2, CDH6, NR3C2, POU2AF1, HAS1, SLC6A18, GNS,
IRX5, TULP3, MUC7, HCRTR2, TNS1, HNF1B, BRD2, PIGR, RBKS, DPM2, ZBTB40, RNF113A, GJB1, YWHAQ, ZNF554, CCNL1, ATP6V1H, PLD2, BRCA1, PTER, USP37, PRDM4, MYO1A, CNNM1, EIF4G1,
EXO1, PKMYT1, NPRL2, ITGAV, LIG3, DMBT1, OR51F2, ZNF555, GCM1, UMODL1, FBP2, COG3, CACNG2, TRAPPC8, SRBD1, POM121C, RNF141, OR10A2, PHF6, INHBC, ZNF680, THRB, SCYL3, CCNDBP1, CAMK4,
SDHD, EIF2B1, CRNN, LPAR4, NAT8, PAN2, MAN2A1, YWHAZ, ZHX2, OR1B1, OR5AU1, RNF7, CD84, ADCY3, SP2, OR52W1, PLXNB2, INSRR, PTGS2, ZNF347, SCRT1, MCM6, FH, NES, CCL5,
SLC35H1, THBS3, CPAP, ZMIZ1, NPR2, MPL, PCDH11X, GPR160, SLC2A5, IFNA21, ISCU, F11R, RTRAF, LYAR, WFDC11, ILK, PPTC7, NTRK3, PIGK, ZNF845, UQCRQ, CD47, MS4A14, UGT2B17, ACTR3,
GSK3B, ABCA7, KAT5, GUCY1B2, LGSN, CLCA2, SLC15A2, ENAM, TBC1D2B, ZNF250, GAP43, SRPK1, CSAD, CKM, HMGCS1, SSX3, OR2B2, CCNB1IP1, IMPG2, GNA14, IL2RA, ZNF101, NRGN, PUF60, PRKCI,
POFUT4, ADRM1, RXRB, LIMS1, KIR3DL3, DCLRE1C, QSOX1, FGD1, TAL1, CNTRL, POLRMT, TPM2, H2BC3, DCN, ELP4, XYLT2, NFRKB, AGBL2, C8A, ZNF426, ARSF, AGPAT5, OR8A1, CYP2B6, EFEMP2,
AAK1, IL17A, USP17L1, FBLN1, NRP2, PCLO, B4GALT2, SLC36A1, STK32C, ICAM5, ZNF143, SMPD1, FUT8, RHCE, DMRT1, DPRX, KHDRBS1
